Transcription factor: ZBTB38 (zinc finger and BTB domain containing 38)
Species: Homo sapiens
Database: ChEA3 tissue library, heart
Content: genes co-expressed with the factor in samples of this tissue

Co-expressed genes (300):
CLIP4, PURA, SAMD8, SERINC1, SECISBP2L, SETD7, PRKCE, FHIP2A, UBQLN1, AKAP11, ZC3H12C, RAB30, SLC35F5, RASSF9, SPIRE1, LMBRD2, NF1, EXOC8, FRYL, RNF180, AHNAK, ALPK1, VCPIP1, NEK7, ZNF655,
SLFN5, DNAJC3, SNX19, PCGF5, CPEB4, SEC22C, FGD4, ZNF585B, JMY, ARFGEF2, STAM2, BLZF1, ZHX1, NR3C1, MAP1B, SPAG9, PIK3CA, NR1D2, SP100, FBXL3, FNIP1, ARHGAP29, DR1, XIAP, IFIT5,
SGTB, RRM2B, RNASEL, NTN4, CYLD, RAB3GAP1, FCHO2, PALM2AKAP2, SLC35F6, LINC02693, PHLDB2, FAABTP, USP53, AP4E1, POLK, CDK17, DPP8, HCFC2, CAMSAP2, ASH1L, TBCEL, FBXO28, PTPDC1, SLC12A6, DDX60L,
IBTK, PDE12, KIF5B, ATP11B, FOXN2, UGGT1, MTMR6, SLC1A2, CPT1A, ATXN1, WASHC4, GABPA, MBNL2, TAOK3, TCP11L2, KATNAL1, NCEH1, PDZD8, ESYT2, USP12, HECTD1, IFNAR1, PEX13, KCTD18, CPED1,
ARHGAP21, STX12, STXBP3, MKLN1, STXBP1, ZNF41, CDH13, FAM120A, RASAL2, ZNF37A, PDE10A, APC, MAP3K2, HELZ, ITGAV, NEGR1, ARHGEF12, JAK1, ACER2, PARP14, NF2, ZNFX1, GDAP2, GK5, MTMR9,
TMOD2, ABCA1, RASA1, RAPH1, TMED5, LNPEP, ATL3, CLIP1, HERC4, ITPR1, SLC33A1, PIGN, ZNF25, CCDC50, SOCS5, PAG1, CSGALNACT2, WDR47, DST, UBE4A, MYCBP2, PLEKHA5, EEA1, DDX60, GBE1,
RBMS3, KRR1, CRK, UBR2, EXOC6B, ZFP28, ZNF619, FNDC3B, ZYG11B, EGFR, EPAS1, PCNX1, FOXL2NB, SNX13, NEK10, STK3, ARMC2, EPS8, SYNJ1, ERN1, FEM1C, ZFP91, DNAJC13, CNEP1R1, GPR155,
SPG11, INVS, NEK1, PEAK1, MSH4, TRPM7, NUFIP2, BICRAL, KLF7, MINDY3, TBK1, SGPP1, NFIB, RNF20, ATF6, DMD, PRELID3B, TMEM47, KIF3A, VPS13D, MACF1, RSPH3, PDE8A, EXOC1, PARVA,
CHM, EDEM3, RNF19A, KCTD9, ECPAS, MSANTD4, RGPD8, RP11-632K20.7, TAPT1, PCDHGA2, LLNLR-285B5.1, STX7, TBC1D12, VTI1A, VWA8, PCDHGA11, USP38, NPHP3, GLIPR1L2, SEPSECS, KIF16B, RNF13, OLAH, AC013264.1, PARD3B,
PDE1C, TMX2P1, IGF2R, PHC3, GIT2, TRAPPC6B, ELF1, APBB2, SLC49A4, PIGK, GSAP, TRIM38, HOOK3, RAB8B, PLD1, APPL1, CAPN7, TENT2, GNPDA2, SNTB2, UBR3, CCSER2, ABCA6, SOS2, TMED7,
RAB22A, DLC1, PCDHGA7, RNF6, TEP1, BMPR2, ARHGAP12, DDR2, NR3C2, CDK13, ARFGEF1, WARS1, TACC1, ASB1, BRD10, SLC22A15, TRAK2, SOCS4, NHLRC2, ZMYND11, PDP1, SMARCA2, CEP104, EBF3, HEATR5A,
ZBTB41, PTPN14, AGBL3, HRH4, FAM120C, LATS1, NMT2, SH3D19, EPRS1, RB1CC1, ZNF680, MIA3, ZMYM5, MTMR10, NCOA2, IL6ST, CPNE8, IL1RAP, DSTYK, MDFIC, RAB14, ORC5, OPA1, RBL2, ZNF132
